IL21-related infantile inflammatory bowel disease ORPHA:477661
Homo sapiens, Enrichr library Orphanet Augmented 2021

Set type: genes associated with a disease
Resource: http://www.orphadata.org/

Genes (101):
ARB2BP CCR4 CCR8 CD2 CD28 CD3D CD40LG CTLA4 FASLG FTH1P22 GARIN3 GPR171 GZMB ICOS IFNG IL13 IL17A IL17F IL2 IL21 IL22 IL26 IL2RA IL3 IL31
IL4 IL9 LINC02694 LTA SH2D1A TNFRSF4 TOMM20P2 TRAJ16 TRAJ17 TRAJ18 TRAJ27 TRAJ28 TRAJ3 TRAJ32 TRAJ34 TRAJ37 TRAJ38 TRAJ39 TRAJ40 TRAJ41 TRAJ42 TRAJ43 TRAJ44 TRAJ45 TRAJ47
TRAJ48 TRAJ49 TRAJ5 TRAJ52 TRAJ53 TRAJ54 TRAJ57 TRAJ58 TRAJ8 TRAJ9 TRAT1 TRAV10 TRAV14DV4 TRAV16 TRAV17 TRAV18 TRAV19 TRAV2 TRAV20 TRAV21 TRAV22 TRAV23DV6 TRAV24 TRAV25 TRAV27
TRAV29DV5 TRAV3 TRAV30 TRAV34 TRAV35 TRAV36DV7 TRAV39 TRAV4 TRAV40 TRAV41 TRAV5 TRAV6 TRBV1 TRBV13 TRBV14 TRBV15 TRBV16 TRBV18 TRBV19 TRBV2 TRBV27 TRBV28 TRBV30 TRBV9 TRDV1
TRDV3
